lamellipodium membrane
Rattus norvegicus, Gene Ontology annotations

The portion of the plasma membrane surrounding a lamellipodium.

Identifier: GO:0031258
Parent terms: is a cell projection membrane; is a leading edge membrane; part of lamellipodium
Aspect: cellular component
Evidence codes: IEA electronic annotation; ISO sequence orthology; ISS sequence or structural similarity

Genes annotated directly (5):
- Pdpn (podoplanin): located in, ISS; IEA; ISO
- Apc2 (APC regulator of WNT signaling pathway 2): located in, ISO
- Rap2a (RAP2A, member of RAS oncogene family): located in, ISO
- Cd44 (CD44 molecule): located in, ISS; ISO
- Slc39a6 (solute carrier family 39 member 6): located in, ISS; IEA; ISO

Genes annotated directly: located in, IEA; ISO (5):
Antxr1, Rab40b, Syne2, Itgb3, Itgav

Genes annotated directly: located in, IEA (13):
Cdc42, Cfl1, Cspg4, Dpp4, Epha2, Fap, Kcna2, Nckap1, Pdxp, Piezo1, Plek2, Plxnd1, Vasp
